Exosome
Sus scrofa, miEAA, RNALocate precursor

microRNAs (152):
ssc-let-7a-1, ssc-let-7a-2, ssc-let-7c, ssc-let-7d, ssc-let-7e, ssc-let-7f-1, ssc-let-7f-2, ssc-let-7g, ssc-let-7i, ssc-mir-1, ssc-mir-100, ssc-mir-101-1, ssc-mir-101-2, ssc-mir-103-1, ssc-mir-103-2, ssc-mir-106a, ssc-mir-107, ssc-mir-10a, ssc-mir-10b, ssc-mir-122, ssc-mir-124a-1, ssc-mir-124a-2, ssc-mir-125a, ssc-mir-125b-1, ssc-mir-125b-2,
ssc-mir-127, ssc-mir-1271, ssc-mir-128-1, ssc-mir-128-2, ssc-mir-1285, ssc-mir-129a, ssc-mir-129b, ssc-mir-1306, ssc-mir-1307, ssc-mir-130a, ssc-mir-130b, ssc-mir-133a-1, ssc-mir-1343, ssc-mir-139, ssc-mir-140, ssc-mir-142, ssc-mir-143, ssc-mir-145, ssc-mir-146b, ssc-mir-148a, ssc-mir-148b, ssc-mir-149, ssc-mir-151, ssc-mir-152, ssc-mir-15a,
ssc-mir-15b, ssc-mir-16-1, ssc-mir-17, ssc-mir-181a-1, ssc-mir-181a-2, ssc-mir-181b-1, ssc-mir-181b-2, ssc-mir-181c, ssc-mir-181d, ssc-mir-183, ssc-mir-1839, ssc-mir-184, ssc-mir-185, ssc-mir-186, ssc-mir-18a, ssc-mir-190b, ssc-mir-191, ssc-mir-192, ssc-mir-193a, ssc-mir-196b-1, ssc-mir-199a-1, ssc-mir-199a-2, ssc-mir-199b, ssc-mir-19b-1, ssc-mir-19b-2,
ssc-mir-204, ssc-mir-205, ssc-mir-206, ssc-mir-20b-1, ssc-mir-20b-2, ssc-mir-21, ssc-mir-210, ssc-mir-219a, ssc-mir-22, ssc-mir-221, ssc-mir-222, ssc-mir-2320, ssc-mir-23a, ssc-mir-23b, ssc-mir-24-1, ssc-mir-24-2, ssc-mir-26a, ssc-mir-27a, ssc-mir-27b, ssc-mir-28, ssc-mir-296, ssc-mir-299, ssc-mir-29a, ssc-mir-29b-1, ssc-mir-29c,
ssc-mir-30a, ssc-mir-30b, ssc-mir-30c-1, ssc-mir-30c-2, ssc-mir-30d, ssc-mir-30e, ssc-mir-320, ssc-mir-323, ssc-mir-324, ssc-mir-326, ssc-mir-328, ssc-mir-331, ssc-mir-338, ssc-mir-339-1, ssc-mir-340-1, ssc-mir-342, ssc-mir-345-1, ssc-mir-34a, ssc-mir-34c-1, ssc-mir-34c-2, ssc-mir-361, ssc-mir-362, ssc-mir-363-1, ssc-mir-365-2, ssc-mir-374a,
ssc-mir-374b, ssc-mir-378-1, ssc-mir-378-2, ssc-mir-382, ssc-mir-429, ssc-mir-4331-1, ssc-mir-4332, ssc-mir-451, ssc-mir-486-1, ssc-mir-486-2, ssc-mir-491, ssc-mir-497, ssc-mir-500, ssc-mir-504, ssc-mir-505, ssc-mir-574, ssc-mir-676-1, ssc-mir-7-2, ssc-mir-744, ssc-mir-9-1, ssc-mir-9-2, ssc-mir-92a-1, ssc-mir-92a-2, ssc-mir-935, ssc-mir-98,
ssc-mir-99a, ssc-mir-99b
